# hindbrain development

Organism: Mus musculus
Source: miEAA, miRPathDB GO Biological process mature

microRNAs (3):
mmu-miR-874-3p, mmu-miR-374b-5p, mmu-miR-369-3p
